positive regulation of (1->3)-beta-D-glucan biosynthetic process
Schizosaccharomyces pombe, Gene Ontology annotations

Any process that increases the frequency, rate or extent of the chemical reactions and pathways resulting in the formation of (1->3)-beta-D-glucans.

Identifier: GO:0060635
Synonyms: positive regulation of 1,3-beta-D-glucan biosynthetic process
Parent terms: is a positive regulation of macromolecule biosynthetic process; is a regulation of (1->3)-beta-D-glucan biosynthetic process; is a positive regulation of carbohydrate metabolic process
Regulates: positively regulates (1->3)-beta-D-glucan biosynthetic process
Child terms with annotated genes: positive regulation of regulation of ascospore wall (1->3)-beta-D-glucan biosynthetic process (2)
Aspect: biological process
Evidence codes: IMP mutant phenotype

Genes annotated directly (1):
- rho1 (Rho family GTPase Rho1): involved in, IMP (has input bgs1) PMID:8887550

Further genes annotated to more specific terms (1):
rgf2
